Organism: Homo sapiens
Source: DSigDB
Evidence: text mining of abstracts

Genes named with it (1):
- TYMS (thymidylate synthetase): PMID 20151707, 19955218, 23449220, 21206062, 23705822, 19957099

Compound: 5-fluorodeoxyuridine monophosphate
